actin filament severing (GO:0051014)
Homo sapiens, miEAA, GO Annotations indirect mature

microRNAs (271):
hsa-let-7a-5p, hsa-let-7b-5p, hsa-let-7e-5p, hsa-miR-1-3p, hsa-miR-103b, hsa-miR-106a-5p, hsa-miR-106b-5p, hsa-miR-1207-5p, hsa-miR-1226-5p, hsa-miR-1228-3p, hsa-miR-1236-3p, hsa-miR-124-3p, hsa-miR-125a-3p, hsa-miR-125a-5p, hsa-miR-1267, hsa-miR-1277-5p, hsa-miR-129-5p, hsa-miR-1294, hsa-miR-1295b-5p, hsa-miR-1298-3p, hsa-miR-1301-3p, hsa-miR-1304-5p, hsa-miR-130a-3p, hsa-miR-130a-5p, hsa-miR-130b-3p,
hsa-miR-1321, hsa-miR-1323, hsa-miR-1468-3p, hsa-miR-1470, hsa-miR-149-3p, hsa-miR-155-5p, hsa-miR-16-5p, hsa-miR-17-5p, hsa-miR-182-3p, hsa-miR-1827, hsa-miR-186-5p, hsa-miR-18a-3p, hsa-miR-190a-3p, hsa-miR-191-5p, hsa-miR-1912-3p, hsa-miR-1914-3p, hsa-miR-192-5p, hsa-miR-193b-3p, hsa-miR-19a-3p, hsa-miR-19b-3p, hsa-miR-200c-3p, hsa-miR-204-3p, hsa-miR-2053, hsa-miR-2054, hsa-miR-20a-5p,
hsa-miR-20b-5p, hsa-miR-2110, hsa-miR-214-3p, hsa-miR-215-5p, hsa-miR-218-1-3p, hsa-miR-223-5p, hsa-miR-224-3p, hsa-miR-23a-3p, hsa-miR-23b-3p, hsa-miR-23c, hsa-miR-297, hsa-miR-29a-3p, hsa-miR-301a-3p, hsa-miR-301b-3p, hsa-miR-30c-5p, hsa-miR-3125, hsa-miR-3126-5p, hsa-miR-3128, hsa-miR-3150a-3p, hsa-miR-3151-3p, hsa-miR-3163, hsa-miR-3179, hsa-miR-3192-3p, hsa-miR-3192-5p, hsa-miR-3194-3p,
hsa-miR-3194-5p, hsa-miR-3202, hsa-miR-323b-5p, hsa-miR-324-5p, hsa-miR-329-3p, hsa-miR-331-3p, hsa-miR-335-5p, hsa-miR-34a-5p, hsa-miR-3613-3p, hsa-miR-362-3p, hsa-miR-3662, hsa-miR-3666, hsa-miR-367-5p, hsa-miR-3672, hsa-miR-3714, hsa-miR-373-3p, hsa-miR-375-3p, hsa-miR-377-5p, hsa-miR-380-3p, hsa-miR-3914, hsa-miR-3916, hsa-miR-3928-3p, hsa-miR-3941, hsa-miR-410-3p, hsa-miR-410-5p,
hsa-miR-412-3p, hsa-miR-423-3p, hsa-miR-4260, hsa-miR-4270, hsa-miR-4271, hsa-miR-4295, hsa-miR-4314, hsa-miR-4423-5p, hsa-miR-4441, hsa-miR-4450, hsa-miR-4476, hsa-miR-450a-2-3p, hsa-miR-4510, hsa-miR-452-5p, hsa-miR-4524a-3p, hsa-miR-4533, hsa-miR-454-3p, hsa-miR-4633-5p, hsa-miR-4646-5p, hsa-miR-4661-3p, hsa-miR-4662a-5p, hsa-miR-4663, hsa-miR-4668-5p, hsa-miR-4676-3p, hsa-miR-4691-3p,
hsa-miR-4693-5p, hsa-miR-4698, hsa-miR-4710, hsa-miR-4717-3p, hsa-miR-4720-5p, hsa-miR-4722-5p, hsa-miR-4725-3p, hsa-miR-4728-3p, hsa-miR-4728-5p, hsa-miR-4734, hsa-miR-4736, hsa-miR-4739, hsa-miR-4747-5p, hsa-miR-4751, hsa-miR-4753-3p, hsa-miR-4756-5p, hsa-miR-4762-3p, hsa-miR-4763-3p, hsa-miR-4772-3p, hsa-miR-4778-3p, hsa-miR-4789-3p, hsa-miR-4789-5p, hsa-miR-4797-5p, hsa-miR-4799-3p, hsa-miR-484,
hsa-miR-486-3p, hsa-miR-491-5p, hsa-miR-494-5p, hsa-miR-5002-5p, hsa-miR-5007-5p, hsa-miR-5011-5p, hsa-miR-511-3p, hsa-miR-5194, hsa-miR-5196-5p, hsa-miR-519a-3p, hsa-miR-519b-3p, hsa-miR-519c-3p, hsa-miR-519d-3p, hsa-miR-520g-3p, hsa-miR-520h, hsa-miR-522-3p, hsa-miR-526b-3p, hsa-miR-526b-5p, hsa-miR-548a-3p, hsa-miR-548aj-5p, hsa-miR-548an, hsa-miR-548ar-3p, hsa-miR-548aw, hsa-miR-548az-3p, hsa-miR-548e-3p,
hsa-miR-548f-3p, hsa-miR-548f-5p, hsa-miR-548g-5p, hsa-miR-548o-3p, hsa-miR-548x-5p, hsa-miR-5571-5p, hsa-miR-5572, hsa-miR-558, hsa-miR-5580-3p, hsa-miR-5582-3p, hsa-miR-5588-5p, hsa-miR-567, hsa-miR-5691, hsa-miR-574-5p, hsa-miR-584-3p, hsa-miR-593-3p, hsa-miR-596, hsa-miR-603, hsa-miR-6086, hsa-miR-6124, hsa-miR-6127, hsa-miR-6129, hsa-miR-6130, hsa-miR-6133, hsa-miR-6134,
hsa-miR-615-3p, hsa-miR-619-5p, hsa-miR-6501-5p, hsa-miR-6506-5p, hsa-miR-6512-3p, hsa-miR-6515-3p, hsa-miR-655-5p, hsa-miR-6716-5p, hsa-miR-6720-5p, hsa-miR-6728-3p, hsa-miR-6731-5p, hsa-miR-6734-5p, hsa-miR-6738-5p, hsa-miR-6753-5p, hsa-miR-6754-3p, hsa-miR-6754-5p, hsa-miR-6755-5p, hsa-miR-6760-5p, hsa-miR-6763-5p, hsa-miR-6780b-5p, hsa-miR-6783-5p, hsa-miR-6785-5p, hsa-miR-6804-5p, hsa-miR-6805-3p, hsa-miR-6805-5p,
hsa-miR-6807-5p, hsa-miR-6808-5p, hsa-miR-6809-3p, hsa-miR-6810-5p, hsa-miR-6828-3p, hsa-miR-6834-5p, hsa-miR-6837-3p, hsa-miR-6849-3p, hsa-miR-6857-5p, hsa-miR-6858-3p, hsa-miR-6859-5p, hsa-miR-6864-3p, hsa-miR-6867-5p, hsa-miR-6868-5p, hsa-miR-6875-5p, hsa-miR-6876-5p, hsa-miR-6880-5p, hsa-miR-6883-5p, hsa-miR-6887-3p, hsa-miR-6893-5p, hsa-miR-7-5p, hsa-miR-7109-3p, hsa-miR-7150, hsa-miR-7158-5p, hsa-miR-7160-5p,
hsa-miR-7162-3p, hsa-miR-744-3p, hsa-miR-758-5p, hsa-miR-767-3p, hsa-miR-7854-3p, hsa-miR-8055, hsa-miR-8077, hsa-miR-8080, hsa-miR-8085, hsa-miR-8485, hsa-miR-873-5p, hsa-miR-877-3p, hsa-miR-892c-3p, hsa-miR-9-5p, hsa-miR-92a-2-5p, hsa-miR-93-5p, hsa-miR-940, hsa-miR-942-3p, hsa-miR-9500, hsa-miR-96-5p, hsa-miR-98-5p
